mmu-miR-7093-3p
Mus musculus, DIANA-TarBase v9

Targets supported by HITS-CLIP (5):
- Cdc26 (cell division cycle 26)
- Chd7 (chromodomain helicase DNA binding protein 7)
- Ktn1 (kinectin 1)
- Serpinb5 (serine (or cysteine) peptidase inhibitor, clade B, member 5)
- St7 (suppression of tumorigenicity 7)
